DNAJC13 (Homo sapiens): relations recorded in curated interaction databases

DNAJC13 interacts with ACP1 (BioGRID) [PMID 27432908]; AFTPH (BioGRID) [PMID 33957083]; AP1G1 (BioGRID) [PMID 26344197]; ARFGEF1 (BioGRID) [PMID 35271311]; ARL8A (BioGRID) [PMID 33961781]; ATP6V1A (IntAct/BioGRID) [PMID 21674799, 26344197]; ATP6V1B1 (BioGRID) [PMID 21674799]; AURKB (BioGRID) [PMID 31586073]; BAG1 (BioGRID) [PMID 33961781]; BAG2 (BioGRID) [PMID 33961781]; BAG4 (IntAct/BioGRID) [PMID 28514442, 33961781]; BAG5 (BioGRID) [PMID 26186194, 32850835, 33961781]; BAIAP2L1 (BioGRID) [PMID 35271311]; BRAF (BioGRID) [PMID 27034005]; BSCL2 (IntAct/BioGRID) [PMID 26186194, 28514442, 33961781]; C3orf52 (BioGRID) [PMID 33961781]; CALM1 (BioGRID) [PMID 15840729]; CALM2 (BioGRID) [PMID 15840729]; CALM3 (BioGRID) [PMID 15840729]; CCT3 (IntAct/BioGRID) [PMID 30021884]; CCT4 (BioGRID) [PMID 35271311]; CCT5 (BioGRID) [PMID 35271311]; CFTR (IntAct) [PMID 36012204]; CGAS (BioGRID) [PMID 30471916]; CLEC16A (BioGRID) [PMID 36538041].
DNAJC13 interacts with CLK1 (BioGRID) [PMID 26167880]; CTBP1 (IntAct) [PMID 31041561]; CUL3 (IntAct/BioGRID) [PMID 21145461]; CYLD (BioGRID) [PMID 27591049]; DCPS (BioGRID) [PMID 29478914]; DHX40 (BioGRID) [PMID 33961781]; DNAJB11 (IntAct/BioGRID) [PMID 21900206]; DOT1L (BioGRID) [PMID 35850772]; EDRF1 (IntAct/BioGRID) [PMID 27173435]; EGFR (IntAct/BioGRID) [PMID 21510942, 28065597]; ESR1 (BioGRID) [PMID 33731348]; ESR2 (BioGRID) [PMID 29509190]; EZH2 (BioGRID) [PMID 36517590]; FBXO2 (BioGRID) [PMID 33961781]; FBXW7 (BioGRID) [PMID 33658012]; FCN1 (IntAct/BioGRID) [PMID 26186194, 28514442, 33961781]; FGFR1 (BioGRID) [PMID 18022941]; FKBP15 (BioGRID) [PMID 35271311]; FTSJ3 (BioGRID) [PMID 33961781]; FYB2 (IntAct/BioGRID) [PMID 27173435]; GADD45A (IntAct/BioGRID) [PMID 21900206]; GGA1 (BioGRID) [PMID 33961781]; GSK3B (IntAct/BioGRID) [PMID 21900206]; H2BC21 (IntAct/BioGRID) [PMID 30021884]; HDAC1 (BioGRID) [PMID 34709266].
DNAJC13 interacts with HDAC2 (BioGRID) [PMID 30737378]; HNRNPL (BioGRID) [PMID 28611215]; HSPA1A (BioGRID) [PMID 33957083, 33961781]; HSPA1B (BioGRID) [PMID 33957083, 33961781]; HSPA1L (BioGRID) [PMID 33957083]; HSPA2 (BioGRID) [PMID 33961781]; HSPA6 (BioGRID) [PMID 33957083]; HSPA7 (BioGRID) [PMID 33957083, 33961781]; HSPA8 (IntAct/BioGRID) [PMID 26344197, 28514442, 29568061, 32687490, 33961781]; HSPA9 (IntAct/BioGRID) [PMID 28514442, 33961781]; HSPB8 (BioGRID) [PMID 33961781]; HSPBP1 (IntAct/BioGRID) [PMID 28514442, 33961781]; IRF2BP1 (IntAct/BioGRID) [PMID 27173435]; JPH4 (IntAct/BioGRID) [PMID 28514442, 33961781]; JUN (IntAct) [PMID 25609649]; KDM1A (BioGRID) [PMID 34709266]; KIAA1549 (BioGRID) [PMID 27034005]; KLHL2 (IntAct/BioGRID) [PMID 28514442, 33961781]; LAMP2 (BioGRID) [PMID 34079125]; LAMTOR1 (BioGRID) [PMID 34079125]; LGALS3 (BioGRID) [PMID 33961781]; LGALS3BP (IntAct/BioGRID) [PMID 28514442, 33961781]; LGALS8 (BioGRID) [PMID 33961781]; LGALS9 (BioGRID) [PMID 33961781]; LGR4 (BioGRID) [PMID 24639526].
DNAJC13 interacts with LIPG (IntAct/BioGRID) [PMID 28514442, 33961781]; LRIF1 (IntAct/BioGRID) [PMID 26496610]; LRRC31 (BioGRID) [PMID 33005030]; MANSC1 (IntAct/BioGRID) [PMID 28514442, 33961781]; MAP10 (BioGRID) [PMID 33961781]; MAP3K4 (BioGRID) [PMID 35271311]; MAP7 (BioGRID) [PMID 33961781]; MEN1 (BioGRID) [PMID 35850772]; MLF1 (IntAct/BioGRID) [PMID 27173435]; MUSK (IntAct/BioGRID) [PMID 28514442, 33961781]; MYC (BioGRID) [PMID 29467282]; NCAPD3 (IntAct) [PMID 29028794]; NEURL4 (IntAct) [PMID 29426014]; NMT1 (IntAct/BioGRID) [PMID 27173435]; NOP9 (IntAct/BioGRID) [PMID 26496610]; NPM1 (BioGRID) [PMID 23402259]; NTRK1 (BioGRID) [PMID 25921289]; OBSL1 (BioGRID) [PMID 31343991]; OCLN (IntAct/BioGRID) [PMID 28514442, 33961781]; OCRL (IntAct) [PMID 25107275]; OGN (BioGRID) [PMID 26186194]; PFN1 (BioGRID) [PMID 34079125]; PHF1 (BioGRID) [PMID 33961781]; PHF21A (BioGRID) [PMID 34709266]; PIGH (BioGRID) [PMID 33961781].
DNAJC13 interacts with PIP4K2A (IntAct/BioGRID) [PMID 28514442, 33961781]; PLEKHA4 (BioGRID) [PMID 31091453]; PRKAR1B (BioGRID) [PMID 33961781]; PRKCZ (BioGRID) [PMID 29491746]; PRMT7 (BioGRID) [PMID 26344197]; PTPRR (IntAct/BioGRID) [PMID 27880917]; RAB11A (BioGRID) [PMID 34079125, 37232246]; RAB4A (BioGRID) [PMID 34079125]; RAB7A (BioGRID) [PMID 34432599]; RAB9A (BioGRID) [PMID 34079125]; RARA (BioGRID) [PMID 23402259]; RBSN (IntAct) [PMID 21510942]; RCOR1 (BioGRID) [PMID 34709266]; RELT (BioGRID) [PMID 33961781]; RIGI (BioGRID) [PMID 32513696]; RNF128 (BioGRID) [PMID 32614325]; RNF4 (BioGRID) [PMID 29180619]; RPL15 (BioGRID) [PMID 33961781]; RPN2 (BioGRID) [PMID 36168628]; RPS6KA6 (IntAct/BioGRID) [PMID 21900206]; RYBP (IntAct) [PMID 34316702]; SCAMP1 (IntAct/BioGRID) [PMID 28514442, 33961781]; SCAMP2 (BioGRID) [PMID 33961781]; SERPINB2 (IntAct/BioGRID) [PMID 28514442, 33961781]; SLC39A9 (IntAct/BioGRID) [PMID 28514442, 33961781].
DNAJC13 interacts with SNW1 (IntAct/BioGRID) [PMID 20467437]; SNX1 (BioGRID) [PMID 19874558]; SNX27 (BioGRID) [PMID 34315543]; SOX2 (BioGRID) [PMID 34732716]; STAU1 (BioGRID) [PMID 36232890]; STIP1 (BioGRID) [PMID 33239621]; STUB1 (BioGRID) [PMID 15538384, 33961781]; TAX1BP1 (BioGRID) [PMID 33545068]; TBC1D4 (BioGRID) [PMID 33961781]; TBCE (IntAct/BioGRID) [PMID 27173435]; TIPARP (BioGRID) [PMID 35439318]; TMEM129 (BioGRID) [PMID 32614325]; TMEM9B (IntAct/BioGRID) [PMID 28514442, 33961781]; TRIM23 (BioGRID) [PMID 35844135]; TRIM31 (BioGRID) [PMID 34650049]; TRIM67 (BioGRID) [PMID 36215168]; VIRMA (BioGRID) [PMID 29507755]; VPS35 (IntAct) [PMID 24980502]; WASHC2A (BioGRID) [PMID 35271311]; WASHC3 (BioGRID) [PMID 35271311]; WASHC4 (BioGRID) [PMID 35271311]; WWP2 (BioGRID) [PMID 31048545]; ZRANB1 (BioGRID) [PMID 35944360].